ZNF189 (zinc finger protein 189)
Homo sapiens, TFLink, small- and large-scale evidence

Targets (1994):
A1BG, AAAS, AARS2, ABCA3, ABCB9, ABCC5, ABHD13, ABHD17A, ABHD17B, ABITRAM, ABR, ABT1, ACAP2, ACAP3, ACAT2, ACBD5, ACCS, ACE, ACO1, ACOT7, ACOT9, ACP1, ACP7, ACTBL2, ACVR1,
ADAM10, ADAM22, ADAMTS15, ADAMTS20, ADAMTS7, ADAR, ADARB1, ADCK1, ADCK2, ADGRA2, ADGRE2, ADGRL1, ADH5, ADNP2, ADORA2A, ADPGK, ADPRM, AFF1, AFG1L, AGAP3, AGBL3, AGBL5, AGFG1, AGK, AGMAT,
AGPAT2, AGPAT3, AHCTF1, AHNAK, AHNAK2, AHRR, AHSA1, AIMP1, AK2, AK3, AK5, AKAP1, AKAP10, AKAP11, AKAP9, AKIP1, AKR1B1, AKT2, ALDH3A1, ALG2, ALG5, ALKBH2, ALKBH5, ALOX5, ALOXE3,
AMOTL2, ANGPTL6, ANK2, ANKDD1B, ANKFY1, ANKHD1, ANKIB1, ANKRD10, ANKRD13C, ANKRD13C-DT, ANKRD17, ANKRD20A4P, ANKRD20A8P, ANKRD24, ANKRD28, ANKRD34A, ANKRD36, ANKRD36B, ANKRD36C, ANKRD42, ANKRD44, ANKRD49, ANKS1B, ANKS3, ANO6,
ANTKMT, ANXA11, ANXA2, AP1S3, AP3B1, AP5S1, APBB2, APC, APEH, APH1A, APOBEC3F, APOLD1, APP, APPL1, ARB2A, ARF6, ARHGAP10, ARHGAP15, ARHGAP26, ARHGAP32, ARHGAP33, ARHGAP4, ARHGEF16, ARHGEF17, ARHGEF19,
ARHGEF39, ARHGEF7, ARID1A, ARID1B, ARID5B, ARL4A, ARL6IP5, ARL8B, ARPC1B, ASMTL, ASPHD1, ASXL3, ATAT1, ATCAY, ATF1, ATF7IP, ATG2A, ATG4A, ATIC, ATL2, ATN1, ATP2B1, ATP2B4, ATP2C1, ATP5F1E,
ATP5MF, ATP5MF-PTCD1, ATP5PB, ATP6AP1, ATP6V1F, ATP8B3, ATPAF1, ATXN7L1, AURKAIP1, AURKB, AXIN2, AZIN2, B3GALNT2, B3GALT6, B3GNT4, B3GNT6, B4GALT3, B4GALT6, BACH1, BAG6, BAHD1, BARD1, BAZ2A, BBLN, BBS10,
BCAR1, BCCIP, BCKDHB, BCL11A, BCL2, BCL2L2, BCL3, BCR, BEND3, BIRC2, BIRC6, BIRC7, BLOC1S1, BLOC1S3, BLVRA, BMI1, BMP1, BMP8A, BMP8B, BMS1, BNC1, BNC2, BOD1L1, BORCS8, BPNT2,
BPTF, BRCA1, BRD2, BRD4, BRF2, BRI3, BRPF3, BSG, BTAF1, BTBD2, BTF3, BTG2, BTK, BTN2A2, C10orf53, C11orf68, C14orf132, C14orf39, C17orf75, C19orf81, C1orf105, C1orf159, C1orf216, C1orf50, C1orf56,
C1orf74, C21orf58, C2orf42, C2orf76, C4orf51, C6orf47, C7orf25, C8orf33, C9orf85, CA13, CA4, CAB39, CABLES2, CACNA1A, CACNA1D, CACNB2, CAD, CADM1, CAGE1, CALB1, CALML6, CAMKK1, CAMTA2, CAND2, CANT1,
CAPN1, CAPN5, CAPNS1, CAPS2, CAPZB, CARD10, CARD14, CARD8, CARHSP1, CASKIN2, CASP2, CASP7, CASP8, CASP9, CAST, CASTOR3P, CBX4, CC2D1A, CCDC107, CCDC127, CCDC159, CCDC171, CCDC192, CCDC61, CCDC7,
CCDC80, CCDC85C, CCDC88B, CCDC92, CCIN, CCL4, CCN5, CCNA1, CCNB1, CCNE1, CCNJL, CCNL2, CCNO, CCR10, CCZ1, CCZ1B, CD72, CD81, CDC14A, CDC37, CDC37L1, CDC40, CDC42BPA, CDC42EP4, CDC42SE2,
CDCA5, CDH16, CDH24, CDH3, CDH4, CDHR3, CDK16, CDK19, CDKL1, CDKL3, CDKN2A, CDKN2C, CDT1, CEBPA, CEBPG, CEBPZ, CEND1, CENPN, CEP120, CEP170, CEP290, CEP76, CERCAM, CERS1, CETN3,
CFAP119, CFAP157, CFAP20, CFAP206, CFAP298, CFAP298-TCP10L, CFAP92, CFL1, CFL2, CHD3, CHD8, CHD9, CHEK2, CHGB, CHI3L2, CHORDC1, CHST3, CHST8, CHSY1, CHUK, CIAO3, CIART, CIBAR1, CIT, CIZ1,
CLCC1, CLCN3, CLDN4, CLEC2D, CLHC1, CLK3, CLSTN1, CLTB, CLUH, CLUL1, CMC1, CMC2, CMKLR1, CNIH2, CNNM2, CNOT11, CNOT6, CNPPD1, CNR1, CNTNAP1, CNTNAP2, COA5, COASY, COBLL1, COG1,
COG8, COL17A1, COL18A1, COL21A1, COLGALT1, COMMD10, COMMD2, COMMD6, COPB1, COPS3, COPS5, COPS7B, COQ10B, COQ8B, CORO1C, COX15, CPLX2, CPNE2, CPNE3, CPOX, CPSF3, CPT2, CPVL, CRACR2B, CREB3,
CREB3L2, CREB3L4, CREB5, CREM, CRHR1, CRIP2, CRIP3, CRISPLD2, CRKL, CRLF2, CRTAP, CRYM, CRYZL1, CSF1, CSF3R, CSK, CSNK1D, CSNK1E, CSPG5, CSPP1, CSTF3, CTDSPL2, CTH, CTNNA1, CTSH,
CUEDC2, CUL4A, CUL5, CUL9, CUTC, CUX1, CYB561D2, CYB5R3, CYP2J2, CYRIB, D2HGDH, DAZAP1, DBI, DBP, DBR1, DCAF10, DCAF12, DCBLD2, DCLRE1C, DCPH1, DCTD, DCUN1D2, DCXR, DDB1, DDC,
DDX19A, DDX39B, DDX46, DDX51, DDX52, DDX59, DECR2, DEF8, DEGS2, DENND11, DENND2A, DENND2B, DENND4A, DENND4C, DEPDC1, DERA, DGCR8, DHPS, DHRS13, DHRS7B, DHRS9, DHTKD1, DHX37, DHX38, DIAPH3,
DIS3, DIS3L, DISC1, DISP2, DISP3, DKK2, DLEU1, DLG1, DLG3, DLGAP4, DLST, DMTF1, DMXL1, DNAH10, DNAH7, DNAJB1, DNAJB4, DNAJC1, DNAJC10, DNAJC11, DNAJC14, DNAJC16, DNAJC25, DNAJC25-GNG10, DNLZ,
DNM1, DNM2, DNMBP, DOCK6, DOCK7, DOHH, DONSON, DOP1B, DPH6, DPP3, DPP8, DPY19L3, DPY19L4, DRAP1, DRC3, DRC9, DTD1, DTNB, DTWD1, DTX3L, DUS1L, DUSP1, DUSP16, DUT, DVL1,
DYNC2H1, DYNLL1, DYRK4, EBAG9, EBNA1BP2, ECI2, EEA1, EEF1A1, EFEMP2, EFHD2, EFNA2, EHBP1, EIF6, ELOC, ELOVL1, ELOVL5, ELP1, ELP3, EMC10, EMP2, EMX2, ENC1, ENPP3, ENTREP3, ENY2,
EOGT, EOLA1, EP400, EPHA4, EPHA5, EPHB6, EPN1, EPN2, EPX, ERBB2, ERBB3, ERBB4, ERC2, ERCC1, ERCC3, ERGIC1, ERLIN1, ERO1B, ESPN, ESYT2, ETFBKMT, ETS2, EXD2, EXD3, EXOC2,
EXOC7, EXOSC2, EXOSC3, EYA2, EYA4, EZH2, F11R, FADS1, FADS2, FAF1, FAM131A, FAM133B, FAM156A, FAM163B, FAM221A, FAM227B, FAN1, FANCA, FANCM, FANK1, FARP1, FAT4, FAXC, FAXDC2, FBLN5,
FBRS, FBXL17, FBXL19, FBXL2, FBXL5, FBXO31, FBXO33, FBXO34, FBXO36, FBXO45, FBXW8, FBXW9, FCHO1, FDX1, FDXR, FEM1B, FER, FES, FGF5, FGFBP3, FGFR1, FGGY, FHL1, FILIP1, FKBP3,
FMN1, FNBP1, FNDC10, FNDC4, FNTA, FOS, FOSL1, FOXA1, FOXJ3, FOXN1, FRMD3, FRMD5, FRMD7, FRS2, FSIP2, FST, FSTL1, FTO, FUBP1, FUCA2, FURIN, FUS, FUT6, FXN, FXYD5,
GABBR1, GADD45G, GALK1, GALNT11, GALNTL5, GALT, GAPDH, GARIN5A, GARS1, GAS6, GAS7, GATAD2A, GATB, GCHFR, GCLC, GCM1, GCNT1, GDF1, GDPD5, GEMIN5, GFER, GFI1, GFM1, GFOD1, GGH,
GGNBP2, GGT1, GHDC, GHITM, GIN1, GINS3, GIPC1, GIPC2, GLCE, GLG1, GLI3, GLIPR1L1, GLIS2, GLYR1, GM2A, GMEB2, GMFG, GMPPA, GNAL, GNAZ, GNG10, GNG11, GNPDA1, GNPDA2, GNS,
GOLPH3L, GOPC, GPAM, GPATCH2, GPATCH3, GPATCH4, GPIHBP1, GPM6A, GPR137C, GPR146, GPR157, GPR3, GPR37, GPR39, GPRIN1, GPS2, GPX8, GRAMD1C, GRAMD2B, GREB1L, GRHL3, GRIN3B, GRK6, GRM8, GRPEL2,
GRSF1, GSK3B, GSTCD, GSTP1, GTF2B, GTF2E2, GTF2F2, GTF2H1, GTF2H2C, GTF3C3, GTPBP1, GTPBP2, GTPBP3, GULP1, H2AC11, H2BC17, H3-3A, H3C1, H3C15, HACD1, HACE1, HACL1, HAUS8, HDAC2, HDAC4,
HDAC5, HDHD5, HEATR3, HEATR9, HEBP2, HECTD1, HECTD2, HECW2, HEMK2, HERC1, HERC3, HERC5, HES1, HES2, HESX1, HEXB, HEY1, HINT1, HINT3, HIPK1, HIVEP1, HIVEP3, HLA-DPA1, HLA-DPB1, HLCS,
HLTF, HMCES, HMGB3, HMGN1, HMGN3, HMSD, HNRNPF, HNRNPH3, HNRNPK, HNRNPL, HNRNPM, HNRNPUL2, HNRNPUL2-BSCL2, HOMER1, HOOK2, HOXA13, HOXA7, HOXB6, HOXB9, HOXC4, HOXD10, HPS5, HRAS, HS3ST3A1, HS3ST5,
HSBP1L1, HSD11B1L, HSD17B6, HSF2BP, HSP90AA1, HSPA4, HSPA8, HSPB8, HSPBAP1, HSPG2, HUS1, HYAL2, IBTK, ICA1, ICAM4, ICE1, ID1, ID2, ID4, IDI1, IFFO2, IFNAR1, IFRD1, IFT56, IFT74,
IGDCC4, IGSF11, IL15, IL6R, ILDR2, IMMT, IMPDH1, INCENP, ING1, ING3, INO80B, INO80B-WBP1, INPP4B, INPP5J, INTS10, INTS12, INTS2, INTS6, INTS6L, IPO11, IPO4, IPO8, IQGAP2, IRX6, ISOC1,
ISY1, ITGA7, ITGAE, ITGB1BP1, ITGB5, ITPKC, IZUMO4, JAG1, JARID2, JOSD2, JPH4, JTB, KANK3, KAT2B, KAT6A, KATNA1, KAZALD1, KAZN, KBTBD11, KCNA1, KCNAB3, KCNB2, KCNH2, KCNJ2, KCNK13,
KCNMA1, KCNS3, KCNV1, KDM3A, KIAA1217, KIAA1586, KIF13A, KIF16B, KIF17, KIF21A, KIF2A, KIFC2, KLF6, KLHL2, KLHL20, KLHL27, KLHL5, KLHL8, KLK9, KMT2C, KMT5B, KNTC1, KPNA1, KPNA3, KRIT1,
KRT5, KSR1, KYAT3, LAD1, LAMA3, LAMB1, LAPTM4A, LAPTM4B, LARP4, LARP7, LARS1, LARS2, LASP1, LCA5L, LCMT1, LCORL, LDLRAP1, LGALS3BP, LIAS, LIFR, LIG4, LIMD2, LIN37, LINGO1, LIPA,
LIPT1, LMBR1, LMF1, LMF2, LMNA, LOC645967, LPAR1, LPAR3, LPCAT4, LPIN1, LRBA, LRP1, LRP1B, LRRC20, LRRC37B, LRRCC1, LRRN1, LSM8, LSR, LTBP3, LTBP4, LTN1, LUC7L2, LYNX1, LYPD6B,
LYPLAL1, LYRM7, LYSMD1, LYSMD2, LYST, LZTR1, MACF1, MACIR, MACROH2A1, MAD1L1, MAD2L1BP, MAEL, MAGOHB, MAMDC4, MANBAL, MANEAL, MANF, MAP1B, MAP1LC3B, MAP2K7, MAP3K10, MAP3K2, MAP3K7, MAP3K9, MAP4K1,
MAP4K5, MAP9, MAPK10, MAPK8IP1, MAPK8IP3, MARCHF4, MARCHF7, MARCHF8, MARK2, MARVELD1, MAT2B, MATR3, MAX, MB, MCC, MCCC1, MCF2L2, MCM3, MCMBP, MCOLN3, MDC1, MDM2, MECP2, MED12L, MED23,
MED24, MED4, MED8, MEF2A, MEGF6, MEIS2, MERTK, METTL15, METTL9, MEX3A, MGAT1, MGAT5, MIB2, MICALL1, MICU3, MIF4GD, MIPEP, MKRN1, MLKL, MLNR, MLX, MLXIPL, MN1, MNT, MOB3A,
MOB4, MON1B, MORC4, MOSMO, MPP1, MPPED2, MPV17L2, MRE11, MRM2, MRPL12, MRPL18, MRPL35, MRPL36, MRPL38, MRPL42, MRPS26, MRPS27, MRPS30, MRPS6, MRRF, MSANTD3, MSL2, MTA1, MTCH2, MTCL1,
MTERF1, MTFMT, MTG1, MTIF2, MTNAP1, MTO1, MTPAP, MTUS1, MTX2, MUTYH, MVD, MYBL1, MYBPC2, MYC, MYCBP2, MYDGF, MYH10, MYH11, MYH9, MYL6, MYL6B, MYO15A, MYO18A, MYO19, MYO1A,
MYO9A, MYOM2, MYPOP, MYRIP, MZT2B, N4BP1, N4BP2L1, N4BP2L2, NAA10, NAA20, NAA35, NAA60, NACA, NADK, NAE1, NAMPT, NAT14, NAT2, NAV2, NBL1, NBN, NBPF9, NBR1, NCAM1, NCAPH,
NCAPH2, NCKAP1L, NCKIPSD, NCOA7, NCOR1, NDUFAF7, NDUFB9, NDUFC2, NDUFC2-KCTD14, NDUFV3, NEK2, NEK3, NEK4, NELFCD, NEMP2, NEO1, NEU3, NEXN, NFAT5, NFATC3, NFIC, NFKBIA, NFRKB, NFYC, NGEF,
NHLRC3, NIN, NIPA1, NKAIN2, NKRF, NME5, NMRAL1, NMRK1, NOC4L, NOCT, NOD1, NOL10, NOL6, NOL9, NOLC1, NOTCH4, NOXA1, NPEPPS, NPHP4, NPNT, NPRL2, NPTN, NPW, NR1H2, NRBP1,
NRF1, NRP1, NRTN, NSD2, NSFL1C, NSMCE3, NT5M, NTF3, NTHL1, NTMT1, NUDCD1, NUDT1, NUDT14, NUDT18, NUDT19, NUDT2, NUDT3, NUDT9, NUP153, NUP50, NXNL2, NXPE3, OBSL1, ODAD1, OLA1,
OLFML2B, OLIG1, OR13J1, OSBPL10, OSBPL1A, OSBPL9, OSGIN2, OSTF1, OTOG, OTUB1, OTUD7B, OTULIN, OVOL2, P2RX2, P2RX6, P3H1, PACC1, PAK3, PANX1, PAPOLA, PAPSS1, PAPSS2, PAQR9, PARD6B, PARK7,
PARP1, PARP9, PAWR, PBK, PCBD2, PCDH15, PCDH9, PCID2, PCLAF, PCNT, PCNX2, PCOLCE, PCSK2, PDE4D, PDE6D, PDE8A, PDF, PDGFA, PDIA3, PDS5B, PDSS1, PDX1, PDXDC1, PDXK, PDZD2,
PDZD8, PEMT, PER2, PEX12, PEX5, PFAS, PFKL, PFKM, PGAP1, PGAP4, PGBD5, PGM2L1, PGRMC2, PHAX, PHF23, PHKA2, PHRF1, PHYHIP, PIBF1, PICALM, PICK1, PIGC, PIGV, PIGW, PINK1,
PIP4P2, PIP5K1B, PITHD1, PITPNC1, PITX1, PITX2, PITX3, PKIG, PLA2G15, PLAA, PLEC, PLEK2, PLEKHA4, PLEKHB1, PLEKHF1, PLEKHF2, PLEKHG2, PLEKHM3, PLEKHO1, PLK3, PLLP, PLPP2, PLPP5, PLSCR4, PLXNB1,
PNKP, PNPLA6, PNRC1, POFUT3, POGK, POLD1, POLDIP2, POLH, POLM, POLR1D, POLR1F, POLR2D, POLR2J3, POLR3B, POLR3GL, POM121, POM121C, PPA1, PPARG, PPARGC1B, PPFIA3, PPHLN1, PPIB, PPIC, PPIL3,
PPIP5K2, PPM1B, PPM1F, PPM1H, PPP1CB, PPP1R26, PPP2CB, PPP6R1, PRDM4, PRDX6, PRELID3A, PRICKLE3, PRIM1, PRKCH, PRKD1, PRKD2, PRMT3, PRMT8, PRMT9, PRNP, PROCA1, PROSER1, PRP4K, PRPF18, PRR34,
PRRC2C, PRRT2, PRSS12, PRSS35, PRSS51, PRUNE1, PSAPL1, PSD3, PSEN1, PSMA3, PSMB9, PSMD10, PSME1, PSMG3, PTBP1, PTCD1, PTEN, PTGER4, PTGES2, PTOV1, PTP4A3, PTPA, PTPN13, PTPN4, PTTG1IP,
PURA, PURB, PUSL1, PXDC1, PXMP2, PXMP4, QPCT, QSOX1, RAB11A, RAB20, RAB2B, RAB6A, RABEP1, RABL3, RACK1, RAD23B, RAD51, RAET1E, RAI14, RANBP1, RANBP9, RAP1A, RAP2A, RARA, RASL11A,
RASSF4, RAVER1, RBM18, RBM26, RBM27, RBM45, RBM47, RBMS3, RBMXL1, RBPJ, RCBTB1, RCC1, RCOR1, RCOR3, RDH10, RDM1, RERE, RESF1, RETREG2, REV3L, REX1BD, REXO2, REXO4, RFC3, RFTN1,
RFX4, RGCC, RGL2, RGMA, RGR, RGS12, RGS3, RHBDD2, RHBDF2, RHEB, RHOBTB2, RHOC, RHOG, RHOT1, RHOU, RIF1, RILPL2, RIMKLB, RIOK1, RIPK4, RMC1, RMDN1, RMI1, RMND1, RMND5A,
RMND5B, RMP64, RND1, RNF128, RNF145, RNF149, RNF185, RNF19A, RNF20, RNF215, RNF24, RNF32, RNF4, RNF40, RNF43, RNPS1, ROPN1L, RORA, RP1L1, RPEL1, RPGR, RPGRIP1L, RPIA, RPL24, RPL27A,
RPL35A, RPL36A, RPL36A-HNRNPH2, RPL7, RPL9, RPP38, RPRD1A, RPS10, RPS10-NUDT3, RPS15A, RPS19, RPS27A, RPS3, RPS6KA1, RPS6KL1, RPS7, RRAGA, RREB1, RRM2B, RRP1B, RSAD1, RSPH3, RSRC2, RTN4, RUFY4,
RXRB, RXRG, RYBP, S100A4, SAC3D1, SAMD11, SAMD4B, SAMM50, SATB2, SAXO1, SAYSD1, SCAND3, SCD, SCN3B, SCN4B, SCNM1, SCO1, SCYL3, SDCCAG8, SDF2L1, SDF4, SDHA, SDK2, SEC22B, SEC23IP,
SEC24D, SEC31A, SEC61B, SEL1L, SELENOH, SELENON, SEMA4B, SEMA6A, SEMA7A, SENP1, SENP8, SEPTIN10, SEPTIN11, SEPTIN9, SERINC5, SERTAD2, SETBP1, SETD1A, SETD4, SETMAR, SFMBT2, SGCA, SGO1, SGTA, SH2D3C,
SH2D5, SH3BGR, SH3PXD2A, SH3RF2, SH3YL1, SHD, SHISA5, SHKBP1, SIK2, SIL1, SIRAL2, SIRPA, SIRT1, SIRT6, SIX4, SKA1, SKP1, SLAIN1, SLC10A7, SLC12A2, SLC15A3, SLC15A4, SLC16A1, SLC1A4, SLC22A31,
SLC22A5, SLC25A38, SLC25A53, SLC26A2, SLC27A5, SLC29A1, SLC31A2, SLC33A1, SLC35A2, SLC35A3, SLC35B2, SLC35E2A, SLC35E2B, SLC36A3, SLC37A3, SLC38A6, SLC39A1, SLC39A10, SLC39A13, SLC39A14, SLC39A3, SLC39A7, SLC3A2, SLC49A4, SLC4A9,
SLC5A3, SLC61A1, SLC66A3, SLC7A2, SLC8A2, SLC9A6, SLC9B1, SLC9D1, SLCO2A1, SLCO4A1, SLCO4C1, SLIT1, SLX9, SMAD2, SMAD3, SMARCC1, SMARCD2, SMARCE1, SMCO4, SMG1, SMG7, SMIM10, SMIM10L1, SMIM26, SMIM8,
SMNDC1, SMO, SMPD4, SMPDL3A, SNAP25, SNAP47, SNAPC3, SNPH, SNRPD1, SNX10, SNX2, SNX29, SNX30, SOCS4, SOD2, SORBS3, SOWAHC, SOX18, SOX8, SP110, SP3, SP7, SPAG9, SPATA1, SPATA12,
SPATA17, SPATS2, SPCS3, SPECC1L, SPEG, SPIDR, SPIN1, SPINDOC, SPINK13, SPINT2, SPMIP4, SPNS1, SPNS2, SPPL2A, SPRED3, SPRY1, SPRY2, SQSTM1, SRC, SRGAP3, SRPK2, SRRM1, SRRM2, SRRT, SSBP1,
SSX2IP, ST3GAL1, ST6GALNAC2, STAC, STAG2, STAP2, STARD10, STARD3NL, STARD8, STAT1, STAT5A, STAT5B, STAU1, STEAP2, STIL, STIM1, STIP1, STK10, STK25, STOML1, STOX2, STRBP, STX16, STX16-NPEPL1, STX18,
SUCLG1, SUMF1, SUSD3, SV2B, SV2C, SVIP, SYCE3, SYNCRIP, SYNE2, SYNGR2, SYT4, SZT2, TAB2, TAF5L, TAFA2, TAFAZZIN, TAMM41, TAP1, TARS3, TAS1R1, TATDN1, TBC1D13, TBC1D15, TBC1D19, TBC1D2,
TBCD, TBCK, TBL2, TBPL1, TBX1, TBX18, TBX20, TCEA2, TCF12, TCP1, TDRD3, TEAD1, TECPR1, TERF2, TEX38, TFDP1, TFEB, TGFB2, THOC3, THTPA, THUMPD2, THUMPD3, TIA1, TIFA, TINCR,
TINF2, TIPRL, TJP3, TKFC, TLE1, TLE3, TLE6, TLN1, TM2D3, TM7SF2, TM7SF3, TMBIM1, TMC7, TMCO1, TMEM121, TMEM131, TMEM135, TMEM165, TMEM17, TMEM191B, TMEM192, TMEM221, TMEM225B, TMEM250, TMEM253,
TMEM37, TMEM44, TMEM50B, TMEM70, TMSB10, TMTC3, TNFRSF19, TNFRSF21, TNFSF12, TNIK, TNNI3, TNPO2, TNRC6B, TNRC6C, TNS2, TOE1, TOM1L2, TOMM34, TOMM6, TOP3B, TOR3A, TOX4, TP53BP2, TP53RK, TPD52L1,
TPPP, TPRA1, TPRG1, TPT1, TRAF7, TRAPPC6A, TRAPPC8, TRIB3, TRIM11, TRIM13, TRIM15, TRIM33, TRIM37, TRIM41, TRIM56, TRIO, TRIOBP, TRIP12, TRIP4, TRIQK, TRMT1, TRMT2A, TRMT5, TRMT61B, TSC2,
TSEN54, TSGA10, TSN, TSNARE1, TSPAN5, TSSC4, TTC1, TTC19, TTC33, TTC39A, TTC39C, TTC4, TTC6, TTC9C, TTLL7, TTLL9, TUB, TUBA1C, TUBB2A, TUBGCP6, TWF1, TXLNG, TXNDC11, TXNDC16, TXNDC5,
TXNL1, TXNL4A, TXNL4B, TXNRD1, TYMS, UBA2, UBAC2, UBE2A, UBE2D2, UBE2L5, UBE2L6, UBE2M, UBE3C, UBE3D, UBE4B, UBIAD1, UBN1, UBXN1, UCK2, UFL1, ULK4, UNC13D, UNC50, UPK3BL1, URB2,
USF2, USP15, USP22, USP30, USP31, USP34, USP43, USP54, USP9X, UTP4, UTS2B, VAPA, VAT1, VCF1, VCF2, VDAC1, VDR, VGLL3, VIPAS39, VLDLR, VMA12, VMA21, VOPP1, VPS13A, VPS13D,
VPS18, VPS33A, VPS36, VPS37B, VPS51, VRK3, VSNL1, VTA1, VXN, WASF1, WASF3, WASHC2A, WASHC3, WDFY2, WDFY3, WDHD1, WDR11, WDR26, WDR3, WDR31, WDR36, WDR37, WDR45, WDR5, WDR53,
WDR55, WDR5B, WDR6, WDR7, WDR77, WDR81, WNK1, WNT5A, WNT8A, WRAP53, WSB1, WTAP, WTIP, XPNPEP1, XPO5, XXYLT1, YAF2, YAP1, YJU2B, YKT6, YTHDF1, YWHAZ, ZBED11, ZBED3, ZBED4,
ZBTB1, ZBTB17, ZBTB20, ZBTB25, ZBTB37, ZBTB38, ZC3H12C, ZC3H13, ZC3H6, ZCCHC14, ZCCHC2, ZDHHC14, ZDHHC17, ZDHHC18, ZEB2, ZFAND5, ZFHX2, ZFPL1, ZGRF1, ZKSCAN2, ZMIZ1, ZMYM5, ZNF10, ZNF14, ZNF148,
ZNF16, ZNF160, ZNF18, ZNF197, ZNF219, ZNF250, ZNF263, ZNF280B, ZNF280D, ZNF302, ZNF334, ZNF354A, ZNF391, ZNF398, ZNF425, ZNF428, ZNF433, ZNF451, ZNF496, ZNF500, ZNF518B, ZNF536, ZNF543, ZNF561, ZNF587B,
ZNF594, ZNF596, ZNF598, ZNF608, ZNF609, ZNF621, ZNF638, ZNF664, ZNF696, ZNF7, ZNF736, ZNF76, ZNF860, ZNF878, ZNFX1, ZPR1, ZSCAN30, ZSWIM7, ZZZ3
